Organism: Saccharomyces cerevisiae
Source: YeastEnrichr library GO Biological Process 2018
Set type: genes annotated to a Gene Ontology biological process

Genes (28):
- PTK2 (protein kinase PTK2)
- FCY2 (purine-cytosine permease)
- HOL1 (Hol1p)
- PET9 (ADP/ATP carrier protein PET9)
- PDR12 (ATP-binding cassette multidrug transporter PDR12)
- GAP1 (amino acid permease GAP1)
- AAC3 (ADP/ATP carrier protein AAC3)
- SNG1 (Sng1p)
- TPO5 (Tpo5p)
- FUI1 (uridine permease)
- PTK1 (putative serine/threonine protein kinase PTK1)
- NRT1 (nicotinamide riboside transporter)
- TDH3 (glyceraldehyde-3-phosphate dehydrogenase (phosphorylating) TDH3)
- DAL4 (allantoin permease)
- FUR4 (uracil permease)
- SAM3 (bifunctional polyamine/amino acid permease SAM3)
- MPH3 (alpha-glucoside permease)
- PTR2 (Ptr2p)
- AAC1 (ADP/ATP carrier protein AAC1)
- THI72 (thiamine transporter)
- AZR1 (azole transporter)
- FCY21 (purine-cytosine permease)
- PET8 (Pet8p)
- FCY22 (purine-cytosine permease)
- THI7 (thiamine transporter THI7)
- DTR1 (Dtr1p)
- MPH2 (alpha-glucoside permease)
- FUN26 (nucleoside transmembrane transporter FUN26)

Gene set: organic substance transport (GO:0071702)
